Organism: Homo sapiens
Source: ChEA3 tissue library, adipose
Content: genes co-expressed with the factor in samples of this tissue

Co-expressed genes (300):
SLC28A2, MCF2L2, CFAP92, SLC35E3, RP11-153M7.3, OR7D2, MYT1L, TSPAN10, ACBD7, SLC44A3-AS1, SLC26A8, IYD, SLC27A5, AL023806.1, MRPS17P1, FAM227A, CA5A, PGM5P2, RP5-1000K24.2, CFAP74, ATP9B, RNFT2, ZNF556, ZNF665, KPNA5,
CTD-2311M21.2, FSIP2, OPRD1, FRK, SULT1B1, SFTPB, LRRC57, ANKRD36BP2, RP11-526A4.1, OLA1P3, GPR82, UTS2B, RP11-231P20.2, CFAP54, ASTN2, SVOP, FAR2P1, RASEF, C4orf36, CYSLTR1, MOBP, MIPOL1, DCDC1, ATXN3, TMEM212,
GSG1, HAMP, ZKSCAN3, NOS1, SPIRE2, CYP4F8, FTO, OPHN1, ADGRF1, ABHD12B, UNC80, CHRNB4, PTGES3L, MAB21L3, PCDH11Y, SH2D3A, TMEM45A, NEDD4, KCNA7, HELB, CRX, KIF6, RPAP2, ZNF554, P2RX5-TAX1BP3,
NCMAP, AC110926.4, ZNF713, C2orf81, LRRK1, TMEM182, MAS1, ADAMTSL3, HRG, PCDH11X, DAND5, L2HGDH, NIBAN3, TERB1, TBC1D8B, MAST1, ORC4, ZNF519, ZNF793, HHLA1, DPY19L2P2, CFAP97D1, SLC6A20, SLC13A5, TNFRSF9,
FAM228B, ZNF716, RP11-169L17.3, IDO2, PEX26, KIAA2012, C12orf76, CTB-134H23.3, MORC4, STRC, POU2AF1, LYPD5, BLOC1S6, SKINT1L, ZNF620, MDS2, TCF23, RHBG, SULT2A1, BCL2L14, OR7E94P, PCDHA9, RP11-10O17.1, C2CD3, RP11-586D19.1,
SPC25, CCDC125, HHLA2, MTCO1P1, GABRP, KIAA1328, LIN28A, STK33, SLCO1A2, CCDC150, SLC19A4P, ADAM3A, PACRGL, SCGB3A2, FBXL18, RPL39L, NBPF9, ZNF490, RP11-566K19.12, LINC02898, MROH7, AGBL1, CEACAM22P, FUT3, RP11-624J6.2,
HMGB1P39, ATP10B, GNG4, KCNJ6, PARP15, LRTOMT, NADSYN1, CYB5R5, GYG2P1, AC016712.1, HAP1, BCAS4, SFT2D2, NOS2P3, ZC3H11D, PRR19, PDE6A, STMND1, REXO1L1P, TBC1D32, WDPCP, ZNF670-ZNF695, TEX9, LRRD1, CATSPERG,
PDE4C, HERC2P8, HERC2P5, AL356289.1, IZUMO2, AC156455.2, CALB1, AL354828.1, AP005901.1, NPAP1, IGHVII-30-43, SGSM1, ADAM29, RP11-455G16.1, RP11-570L14.1, PCSK5, MAP3K15, CYP2B6, XKR9, HTR1D, ALOX12P2, CFAP251, FAM221B, GABRB2, CYP3A5,
TMEM52B, CNKSR3, CHST9, MYOM3, RIMS2, CASP14, RP11-240B13.2, ANKRD62, BCL2L15, RP4-701O16.5, EYA3, FAM241A, RP5-1063M23.3, AC111200.2, RP11-153I24.5, SV2C, SLC9A4, ZFP42, OR4A14P, HYDIN, AGBL4, UPB1, HTN3, WFDC1, NR1I3,
C5AR2, HYKK, C13orf42, TLCD3B, ST8SIA5, GADL1, RP11-58E21.1, CCDC122, ANXA13, PLEKHD1, PPP5D1P, SPINK9, AP1S3, TMEM116, KYNU, DNAAF4, FUT2, ELOCP33, CDC20B, RSPH10B2, C4BPB, RPS6P20, CTC-539A10.7, RP11-849H4.2, NOPCHAP1,
CTD-2521M24.4, VSIG1, MTRFR, ZNF365, ANKLE1, ZNF660, MUC17, GNRHR2, ITIH6, CACNG8, E2F3P2, ADGRD2, ADGRV1, MORN3, PRR27, KCTD19, ASB3, ACKR2, GLB1L3, GABRB3, TNR, INTU, AC012513.4, SPIB, DSG3,
LDHBP1, PTCHD1, AL354828.2, FAM47E, IQANK1, MTND5P19, RP1L1, CYP8B1, RP11-382D8.5, ANKRD30B, DPYSL5, HTN1, DFFB, SLC5A5, B3GALT5, IRGQ, SRGAP3, SRRM1P3, GOLGA6L1, FIRRM, GABRG3, PLEKHS1, WTIP, EBPL, CCDC27

Transcription factor: ZNF774 (zinc finger protein 774)
